# lamellipodium assembly involved in ameboidal cell migration (GO:0003363)

Organism: Homo sapiens
Source: miEAA, GO Annotations indirect mature

microRNAs (50):
- hsa-miR-214-3p
- hsa-miR-494-5p
- hsa-miR-323b-5p
- hsa-miR-191-5p
- hsa-miR-619-5p
- hsa-miR-6506-5p
- hsa-miR-603
- hsa-miR-204-3p
- hsa-miR-1226-5p
- hsa-miR-4314
- hsa-miR-574-5p
- hsa-miR-6807-5p
- hsa-miR-5011-5p
- hsa-miR-6734-5p
- hsa-miR-6720-5p
- hsa-miR-4646-5p
- hsa-miR-410-5p
- hsa-miR-758-5p
- hsa-miR-362-3p
- hsa-miR-3194-5p
- hsa-miR-1298-3p
- hsa-miR-6858-3p
- hsa-miR-7-5p
- hsa-miR-6804-5p
- hsa-miR-329-3p
- hsa-miR-6867-5p
- hsa-miR-8485
- hsa-miR-3192-5p
- hsa-miR-4661-3p
- hsa-miR-6512-3p
- hsa-miR-4662a-5p
- hsa-miR-6755-5p
- hsa-miR-4778-3p
- hsa-miR-5580-3p
- hsa-miR-186-5p
- hsa-miR-1277-5p
- hsa-miR-3941
- hsa-miR-4691-3p
- hsa-miR-6849-3p
- hsa-miR-98-5p
- hsa-miR-125a-5p
- hsa-miR-190a-3p
- hsa-miR-3662
- hsa-miR-511-3p
- hsa-miR-1228-3p
- hsa-miR-526b-5p
- hsa-miR-4789-5p
- hsa-miR-29a-3p
- hsa-miR-6834-5p
- hsa-miR-218-1-3p
